Organism: Caenorhabditis elegans
Source: WormEnrichr library GO Biological Process GeneRIF Predicted zscore
Set type: genes predicted for the term from their co-expression with genes already linked to it

Genes (200):
aat-3, air-1, ape-1, aph-1, arle-14, asd-1, atf-6, B0198.3, bath-39, bath-41, bath-42, baz-2, brf-1, C04A11.2, C05C10.5, C05E11.3, C06H2.7, C16E9.2, C25A11.2, C37C3.9, C55B6.1, cam-1, cdl-1, ceh-44, ceh-58,
ceh-6, cfap-20, cfp-1, chtl-1, cic-1, cls-3, coh-1, cpna-3, cyy-1, daf-1, daf-19, ddr-2, dlg-1, dmd-9, dnj-5, dnj-8, dpff-1, dpy-21, dut-1, dvc-1, ebax-1, EEED8.3, egl-26, egl-27, egl-46,
ekl-5, elks-1, F08F3.6, F10E9.3, F12F6.1, F14B4.1, F14D7.2, F14H3.4, F14H3.5, F14H3.6, F18A1.7, F23D12.2, F25H9.2, F26G5.1, F31A3.5, F31B9.3, F40G12.11, F46H5.4, F47G4.4, F48A11.4, F52D10.2, F53B3.5, fbxa-215, fmi-1, fmil-1,
gap-2, gid-1, gld-3, gogo-1, grk-1, hbl-1, hmp-2, hosl-1, hst-6, inx-7, jmjd-2, K09F5.6, lag-1, ldb-1, let-526, let-92, lrch-1, lsd-1, lst-1, M01E5.3, mab-20, magi-1, mbk-2, mcm-7, mdt-27,
meg-1, meg-2, mei-1, mel-26, melo-1, mes-1, mex-6, mig-32, miz-1, mob-4, mrg-1, mtm-3, mvb-12, myrf-2, mys-1, ncx-3, nfyc-1, nhr-12, nhr-20, nhr-71, nlr-1, noca-1, npp-18, otub-4, paa-1,
panl-3, patr-1, pcn-1, peli-1, picc-1, pigv-1, pkn-1, plx-2, pmp-3, pos-1, pqn-51, pqn-65, ptp-3, ptrg-1, R04E5.8, R05G9.3, R09F10.3, rme-6, rnp-1, sam-4, sax-3, set-19, set-20, set-4, snf-1,
snx-27, sor-1, spc-1, spn-4, sup-17, sur-2, syd-1, syd-2, syd-9, syg-1, syg-2, T09B9.1, T10B11.8, T23F11.4, tag-294, tbg-1, tbp-1, ten-1, tlk-1, toca-1, tol-1, trcs-2, tres-1, tsp-12, ttyh-1,
ubc-9, unc-40, usp-46, vab-1, vav-1, W02D7.5, W03G11.4, W05H9.2, wdr-5.1, wts-1, Y106G6H.6, Y50D4C.6, Y57G11C.33, Y64G10A.7, Y71A12B.12, zag-1, ZC13.1, ZC308.4, ZC53.1, zer-1, zfp-1, zipt-11, ZK287.1, ZK484.3, ZK524.4

Gene list: protein stabilization (GO:0050821)
